Organism: Homo sapiens
Source: Alliance of Genome Resources disease annotations
Evidence codes: IAGP association of genotype and phenotype; IDA direct assay; IEA electronic annotation; IEP expression pattern

Associated genes (25):
- BHMT (betaine--homocysteine S-methyltransferase): implicated, IAGP PMID:37203835
- CCL2 (C-C motif chemokine ligand 2): marker via orthology, IEA based on Ccl2 (Rno)
- CCN2 (cellular communication network factor 2): marker via orthology, IEA based on Ccn2 (Rno)
- CX3CL1 (C-X3-C motif chemokine ligand 1): marker via orthology, IEA based on Cx3cl1 (Rno)
- CX3CR1 (C-X3-C motif chemokine receptor 1): marker via orthology, IEA based on Cx3cr1 (Rno)
- DAB2IP (DAB2 interacting protein): implicated, IAGP PMID:20622881
- EDN1 (endothelin 1): marker via orthology, IEA based on Edn1 (Rno)
- F13A1 (coagulation factor XIII A chain): implicated, IDA PMID:12958612
- F2 (coagulation factor II, thrombin): implicated, IAGP PMID:25316662
- F3 (coagulation factor III, tissue factor): marker via orthology, IEA based on F3 (Rno)
- F5 (coagulation factor V): implicated, IAGP PMID:14996674
- FGA (fibrinogen alpha chain): marker via orthology, IEA based on Fga (Rno)
- FGB (fibrinogen beta chain): marker via orthology, IEA based on Fgb (Rno)
- FGG (fibrinogen gamma chain): marker via orthology, IEA based on Fgg (Rno)
- FTO (FTO alpha-ketoglutarate dependent dioxygenase): implicated, IAGP PMID:25161014
- GC (GC vitamin D binding protein): marker via orthology, IEA based on Gc (Rno)
- HP (haptoglobin): marker, IEP PMID:19566548 | marker via orthology, IEA based on Hp (Rno)
- HPR (haptoglobin-related protein): marker via orthology, IEA based on Hp (Rno)
- MMP2 (matrix metallopeptidase 2): implicated via orthology, IEA based on Mmp2 (Rno)
- MMP9 (matrix metallopeptidase 9): implicated via orthology, IEA based on Mmp9 (Rno)
- NOS3 (nitric oxide synthase 3): marker via orthology, IEA based on Nos3 (Rno)
- NPPB (natriuretic peptide B): marker, IEP PMID:23562569
- PROC (protein C, inactivator of coagulation factors Va and VIIIa): marker, IEP PMID:10936861
- TBXAS1 (thromboxane A synthase 1): implicated via orthology, IEA based on Tbxas1 (Rno)
- VCAM1 (vascular cell adhesion molecule 1): marker via orthology, IEA based on Vcam1 (Rno)

Shown not to apply (1):
- F2 : not implicated, IAGP PMID:25316662

Further genes annotated to more specific terms (1):
- SMARCAL1 (SNF2 related chromatin remodeling annealing helicase 1)

Disease: pulmonary embolism
An artery disease characterized by a blockage of the main artery of the lung or one of its branches by a substance that has travelled from elsewhere in the body, e.g. a blood clot.
Identifier: DOID:9477
Synonyms: pulmonary artery embolism; pulmonary embolisms; pulmonary embolus; pulmonary thromboembolism; pulmonary thromboembolisms
Parent terms: is a pulmonary artery disease; is a Embolism
Child terms with annotated genes: Schimke immuno-osseous dysplasia (1)
